Measles virus strain Edmonston: curated Gene Ontology annotations
Source: UniProt-GOA
Evidence codes: EXP inferred from experiment; IC inferred by curator; IDA direct assay; IPI physical interaction; ISS sequence or structural similarity

host cell cytoplasm (cellular component, GO:0030430)
- N (Nucleoprotein): located in, EXP PMID:16716375

host cell cytoplasmic vesicle (cellular component, GO:0044161)
- P/V/C (Protein C): located in, ISS

host cell nucleus (cellular component, GO:0042025)
- N: located in, EXP PMID:16716375
- P/V/C: located in, ISS

host cell plasma membrane (cellular component, GO:0020002)
- M (Matrix protein): located in, ISS

plasma membrane (cellular component, GO:0005886)
- H (Hemagglutinin glycoprotein): is active in, IC PMID:18292085

viral nucleocapsid (cellular component, GO:0019013)
- M: part of, IDA PMID:113558
- N: part of, IDA PMID:113558
- L (RNA-directed RNA polymerase L): part of, IDA PMID:113558

GTPase activity (molecular function, GO:0003924)
- L: enables, ISS

molecular condensate scaffold activity (molecular function, GO:0140693)
- P/V (Phosphoprotein): enables, IDA PMID:32270045

protein binding (molecular function, GO:0005515)
- P/V: enables, IPI with UniProtKB:Q96C10 PMID:19403670; enables, IPI with UniProtKB:Q9BYX4 PMID:19403670; enables, IPI with UniProtKB:P0DXN6 PMID:19275899

protein folding chaperone (molecular function, GO:0044183)
- P/V: enables, EXP PMID:27270664

receptor ligand activity (molecular function, GO:0048018)
- H: enables, IDA (part of virion attachment to host cell; occurs in plasma membrane; has input UniProtKB:Q13291; directly positively regulates virus receptor activity) PMID:18292085

symbiont-mediated suppression of host cytoplasmic pattern recognition receptor signaling pathway via inhibition of RIG-I activity (biological process, GO:0039540)
- P/V: involved in, IDA PMID:29321315

symbiont-mediated suppression of host type I interferon-mediated signaling pathway (biological process, GO:0039502)
- P/V: involved in, IDA PMID:29321315

virion attachment to host cell (biological process, GO:0019062)
- H: involved in, IDA PMID:18292085; involved in, IDA PMID:32922371; involved in, IDA PMID:18026116
